Organism: Homo sapiens
Source: miEAA, miRPathDB GO Biological process mature

microRNAs (2):
hsa-miR-145-5p hsa-miR-205-5p

microRNA set: surfactant homeostasis
